Organism: Homo sapiens
Source: DisGeNET, all sources
Class: Neoplastic Process

Score 0.3 or more (23):
FGFR2, ALK, MAP2K4, ERN1, JAK2, MARK1, MAP3K4, NTRK1, RAF1, CDKL5, TEK, TTN, TRRAP, TRIM24, SLK, MAST1, STK36, MYO3A, TRPM7, SNRK, CAMKV, LRRK2, NEK7

Score 0.1 to 0.3 (33):
BRCA2 GABRG3 GBA1LP HLA-B HOXD3 KCNH1 KRT8 LAMA3 MTX1 PRPSAP1 RAD51B ATXN2 HNF1B MLLT10 SKAP1 PLEKHM1 SH2B3 FRY RALY TTC28 BABAM1 ACOXL USHBP1 TUBA1C NEK10
HNF1A-AS1 RSPO1 HAGLR MIR4435-2HG CDKN2B-AS1 LINC01111 LINC00824 HAGLROS

Score below 0.1, mostly text-mined (87):
BRCA1, TP53, BRAF, GSN, KRAS, SCN1A, PAX8, DYRK2, AURKB, CD274, RSF1, NANOG, MUC16, NACC1, AKT1, ALDH1A1, ANXA4, APC, APOA1, BUB1, CALR, CLDN4, CLDN3, CTNNB1, EPHA1,
EPHA5, ERBB4, CCN1, EIF6, KCNMA1, LGALS3, LSS, MAD2L1, MXI1, NEUROD1, NF1, NFKB1, NME1, NOTCH3, PAX2, PPA1, PRKCI, PKN1, PTGS2, RAD51, RBL2, ROS1, ST3GAL1, SMARCD1, ST14,
AURKA, TBX2, TK1, TLN1, UBE2N, UCP2, HMGA2, TNFRSF14, MSLN, TUBB4B, YAP1, OLFM4, CPEB3, PDCD4, HTRA2, WT1-AS, ZMYND10, CIAPIN1, FKBP10, CUEDC2, PROK1, MTDH, ABCA13, AMOT, HCN1,
MIR195, MIR21, MIR223, MIR29B1, MIR29B2, MIR30A, MIR497, MIR509-1, MIR510, MIR483, MIR486-1, MIR301B

Disease: Ovarian Serous Adenocarcinoma
UMLS: C1335177
